Organism: Drosophila melanogaster
Source: Alliance of Genome Resources disease annotations
Evidence codes: IEA electronic annotation

Associated genes (2):
- Ten-a (Tenascin accessory): implicated via orthology, IEA based on TENM4 (Hsa)
- Ten-m (Tenascin major): implicated via orthology, IEA based on TENM4 (Hsa)

Disease: essential tremor 5
An essential tremor that has material basis in heterozygous mutation in the TENM4 gene on chromosome 11q14.1.
Identifier: DOID:0111432
Synonyms: ETM5; hereditary essential tremor 5; TENM4-RELATED CONDITION
Parent terms: is a autosomal dominant disease; is a essential tremor
